Organism: Drosophila melanogaster
Source: Alliance of Genome Resources curated wild-type expression

Genes expressed here (1):
- ort (ora transientless): (adult stage, in situ reporter) PMID:16822982; (adult stage, immunohistochemistry) PMID:16822982

Further genes annotated to more specific terms (2):
ple, TyrR

Structure: posterior slope
Synaptic neuropil domain of the adult brain that is the inferior (ventral) part of the posterior cerebral ganglion, covering the area between the inferior bridge and the gnathal ganglion with its superior part lying behind the ventral complex. It contains extensive arborizations of ascending and descending neurons. Its superior boundary is the level above which such arborizations do not occur. It also contains the terminals of axons from the ocellar ganglia, projecting via the ocellar nerves.
Identifier: FBbt:00040072
Synonyms: PS
Parent terms: is a synaptic neuropil domain; part of ventromedial neuropils
Child terms with annotated genes: superior posterior slope (1); inferior posterior slope (1)
